Gene set: LINC01069
Species: Homo sapiens
Database: Enrichr library lncHUB lncRNA Co-Expression
Set type: genes whose expression correlates most with the named gene across public RNA-seq samples
Resource: https://amp.pharm.mssm.edu/lnchub/

Genes (100):
ABCB5 ABR ACCSL AKAP6 ALX1 ANXA5 AP1S2 ASB11 BCAS3 C12orf76 CA14 CABLES1 CAPN3 CCDC179 CCDC50 CHCHD6 CLCN7 CORO2B DAAM2 DCT DIPK1C DSTYK EDNRB ETV5 EXTL1
FBXO7 FOXD3 GJA3 GPR143 GPRC5B HMCN1 HMG20A HPS4 HPS5 IGSF11 IL17D IQCK IRF4 KCNJ13 KCTD20 KDM4D LONRF1 LRRN4CL LZTS1 MDGA2 MICAL3 MITF MLANA MMP17 MOCS1
MXI1 MYEF2 MYO10 MYO5A NLGN1 NRG3 NSG1 NUDT3 OR2V1 OR5I1 OR9G1 P2RX7 PAG1 PAX3 PHACTR1 PHLPP1 PIR PKNOX2 PLXNC1 PPT2 PPT2-EGFL8 PRAME RGS20 RTTN SDCBP
SGCD SHC4 SIRPA SLC18B1 SLC24A5 SLC35B4 SNCA SOCS6 SOX10 SOX5 SOX6 SPIRE1 ST3GAL6 STK32A STX7 TBC1D7 TFAP2A TRIB2 TTYH2 TUBB4A TYR TYRP1 UBL3 WDFY1 ZNF106
